Organism: Homo sapiens
Source: Harmonizome dataset DisGeNET Gene-Disease Associations
Set type: disease
Association: gene-disease associations curated from genetic association studies
Measurement: genetic association by data aggregation from genome-wide association and other genetic association studies

Genes (9):
- CDSN (corneodesmosin)
- CTSL (cathepsin L)
- DPP4 (dipeptidyl peptidase 4)
- IFNB1 (interferon beta 1)
- MYRF (myelin regulatory factor)
- SARS1 (seryl-tRNA synthetase 1)
- SARS2 (seryl-tRNA synthetase 2, mitochondrial)
- TMEM258 (transmembrane protein 258)
- VTN (vitronectin)

Set: Encephalitis/Encephalopathy, Mild, With Reversible Myelin Vacuolization
Link: https://www.disgenet.org/browser/0/1/0/C4722446
